microRNA set: mir-629
Organism: Homo sapiens
Source: miEAA, miRBase Family precursor

microRNAs (1):
- hsa-mir-629
